GO term: shikimate 3-dehydrogenase (NADP+) activity
Species: Arabidopsis thaliana
Database: Gene Ontology annotations
Description: Catalysis of the reaction: shikimate + NADP+ = 3-dehydroshikimate + NADPH + H+.
Identifier: GO:0004764
Parent terms: is a oxidoreductase activity, acting on the CH-OH group of donors, NAD or NADP as acceptor
Aspect: molecular function
Evidence codes: IBA biological aspect of ancestor; IDA direct assay; IEA electronic annotation

Genes annotated directly (1):
- MEE32 (dehydroquinate dehydratase, putative / shikimate dehydrogenase): enables, IDA PMID:16784230; IEA; IBA
